Organism: Homo sapiens
Source: Harmonizome dataset GO Molecular Function Annotations 2015
Set type: molecular function

Genes (9):
ALG5, DAD1, DDOST, OSTC, RPN1, RPN2, STT3A, STT3B, TUSC3

Gene set: oligosaccharyl transferase activity
Catalysis of the transfer of a oligosaccharyl group to an acceptor molecule, typically another carbohydrate or a lipid. (Gene Ontology, GO_0004576)
Link: http://amigo.geneontology.org/amigo/term/GO:0004576
